Organism: Rattus norvegicus
Source: Gene Ontology annotations
Aspect: biological process
Evidence codes: IBA biological aspect of ancestor; IEA electronic annotation; ISO sequence orthology; ISS sequence or structural similarity

Genes annotated directly (7):
- Cdk1 (cyclin-dependent kinase 1): involved in, ISO
- Dicer1 (dicer 1 ribonuclease III): involved in, ISO
- Katnal2 (katanin catalytic subunit A1 like 2): involved in, IBA
- Mos (MOS proto-oncogene, serine/threonine kinase): involved in, ISS (happens during female meiosis II); ISO
- Rhoa (ras homolog family member A): involved in, ISO
- Tubg1 (tubulin, gamma 1): involved in, IBA; IEA; ISO
- Tubg2 (tubulin, gamma 2): involved in, IBA

Genes annotated directly: acts upstream of or within, ISO (6):
Myh9 Mei1 Espl1 Aurka Atrx Asb7

Further genes annotated to more specific terms (18):
- Aspm (assembly factor for spindle microtubules)
- Ccnb2 (cyclin B2)
- Cenpe (centromere protein E)
- Dcaf13 (DDB1 and CUL4 associated factor 13)
- Ddb1 (damage-specific DNA binding protein 1)
- Fbxo5 (F-box protein 5)
- Golga2 (golgin A2)
- Mastl (microtubule associated serine/threonine kinase-like)
- Ndc80 (NDC80 kinetochore complex component)
- Ppp2r1a (protein phosphatase 2 scaffold subunit A alpha)
- Pten (phosphatase and tensin homolog)
- Septin1 (septin 1)
- Ska1 (spindle and kinetochore associated complex subunit 1)
- Ska2 (spindle and kinetochore associated complex subunit 2)
- Ska3 (spindle and kinetochore associated complex subunit 3)
- Wapl (WAPL cohesin release factor)
- Washc1 (WASH complex subunit 1)
- Washc5 (WASH complex subunit 5)

GO term: meiotic spindle organization
A process that is carried out at the cellular level which results in the assembly, arrangement of constituent parts, or disassembly of the microtubule spindle during a meiotic cell cycle.
Identifier: GO:0000212
Synonyms: meiotic spindle organisation; spindle organization during meiosis
Parent terms: is a spindle organization; is a meiotic cell cycle process
Child terms with annotated genes: meiotic spindle elongation (1); meiotic spindle assembly (19)
